# congenital stationary night blindness 1B

Organism: Homo sapiens
Source: Alliance of Genome Resources disease annotations
Evidence codes: IAGP association of genotype and phenotype; IEA electronic annotation

A congenital stationary night blindness characterized by autosomal recessive inheritance that has material basis in mutation in the GRM6 gene on chromosome 5q35.

Associated genes (1):
- GRM6 (glutamate metabotropic receptor 6): implicated via orthology, IEA based on Grm6 (Mmu) | implicated, IAGP

Identifier: DOID:0110865
Synonyms: congenital stationary night blindness 1B autosomal recessive; congenital stationary night blindness, type 1B; CSNB1B
Parent terms: is a congenital stationary night blindness; is a autosomal recessive disease
